GO term: regulation of DNA strand elongation
Species: Gallus gallus
Database: Gene Ontology annotations
Description: Any process that modulates the rate, frequency or extent of DNA strand elongation. DNA strand elongation is the DNA metabolic process in which an existing DNA strand is extended by activities including the addition of nucleotides to the 3' end of the strand.
Identifier: GO:0060382
Parent terms: is a regulation of DNA metabolic process
Regulates: regulates DNA strand elongation
Child terms with annotated genes: positive regulation of DNA strand elongation (1)
Aspect: biological process
Evidence codes: IEA electronic annotation

Genes annotated directly: involved in, IEA (10):
ACTL6A, ACTR5, ACTR8, INO80, INO80C, INO80D, MCRS1, NFRKB, NUCKS1, YY2

Further genes annotated to more specific terms (1):
POT1
